GOBP_POSITIVE_REGULATION_OF_PROTEASOMAL_PROTEIN_CATABOLIC_PROCESS
Mus musculus, MSigDB 2026.2.Mm, GO biological process

positive regulation of proteasomal protein catabolic process

Exact source: GO:1901800

Members (113):
Rad23a Akt1 Mapk8 Nop53 Prkn Ccdc6 Sirt1 Csnk1d Mapk9 Bbs7 Il33 Fzr1 Oaz1 Paqr3 Csnk1e Dvl1 Dab2ip Trib1 Sumo2 Sumo1 Zfand2a Rnf180 Cav1 Plk3 Psmd10
Lrrk2 Cdc20b Ube2v2 Mdm2 Hamp2 Cop1 Usp5 Socs5 Psen2 Rnf40 Dnajb2 Kcne2 Gsk3a Bcap31 Ppef1 Dab2 Aurka Klhl40 Trem2 Dda1 Sgta Tmtc3 Fbxo22 Osbpl7 Xbp1
Vcp Rbx1 Atxn3 Zer1 Sik2 Gsk3b Socs4 Trib3 Tmem259 Ddrgk1 Clu Stub1 Fmr1 Rchy1 Herpud1 Nub1 Atg7 Bag2 Nupr1 Axin2 Tmx1 Ecscr Trf Tmem67 Rnft2
Psen1 Fbxw7 Chfr Prickle1 Gclc Hspbp1 Ubqln2 Set Usp13 Sirt2 Rnf185 Sh3rf2 Plk1 Gabarap Hspa1a Nkd2 Fbxw8 Csnk1a1 Cbfa2t3 Neurl3 Pias1 Ubqln1 Bag6 Trib2 Sirt6
Rnft1 Pabir2 Cdc20 Pabir1 Zyg11b Hspa1b Mtor Rack1 Det1 Plk2 Hamp Gba1 Axin1
